# TAF1 (TATA-box binding protein associated factor 1) (part 3 of 5)

Organism: Homo sapiens
Source: TFLink, small- and large-scale evidence

Targets, continued:
LNX2, NCBP2AS2, FSAF1, OAZ3, EFEMP2, EFS, APOO, LRRC8C, SLC25A27, PSMD2, LRRC32, MALSU1, MALRD1, AKAIN1, ANKRD40, BBS1, RPL7, CISD3, LRRC49, KLK4, UCK1, CFAP410, ANXA4, ZNF225, RTEL1,
RAB9B, ANKLE2, RMDN3, TLE6, PPP5C, NUBPL, HYCC1, ASB3, LGR5, ENTR1, THUMPD2, ZNF35, NICN1, KCNJ5-AS1, VNN3P, PAFAH1B3, SLC9A5, PIK3CB, TSEN34, SNX10, CTSB, PDP2, AKR1B15, TEX30, KIF18B,
SLC50A1, ARID1A, TM4SF5, SUCLA2, PKD2, CNR2, CLMP, CYP2E1, PTPN2, RABL2B, UGT2B10, INHBB, ZCWPW2, TIRAP, ZNF862, STAM2, TYW1, TSPYL6, PUM2, HSPB1, PRDM1, AP5B1, TRAF4, PXN, ADPRH,
USP18, KIF3C, PKN2, RNF7, ZEB2, TRPM4, MTLN, DNAJC5, GEMIN5, BBIP1, TNKS2, SATB1, SLC2A11, NECAB3, KNCN, CCDC141, RFLNA, SLC4A2, HAUS5, REL, ZNF830, TDRD5, NDUFV2, HPD, CXXC1,
RGS16, RFFL, FMO3, ARF5, CDC37L1, GPR20, LRRC36, MC1R, MPZ, RBBP8, TMEM175, SH3TC1, ZNF532, NR1I3, RRS1, MTMR3, HEBP2, KCNS1, MAFG, TTC5, VWA5A, MIMS2, NRBP2, STUM, ZNF460,
ZNF143, ICAM5, UBE2Q2P16, YBX2, EEF1AKMT2, AAMP, CEP164, MEOX1, RSPRY1, GABRG3, RGS14, YKT6, NUFIP1, ZNF497, PPAN, BAG4, LOC112694756, SDHAF2, SMARCD2, TMED8, PTPRD, POLM, ABCA7, VSIG10, EDA2R,
NCALD, RPL22L1, RPS13, MYH10, C8orf44, MIOS, PRXL2B, FJX1, BAIAP3, GLRX, TBC1D20, ZBTB44, SPIN3, RUNDC3B, MAP3K10, FHL3, TAF11, LRRN1, WWC1, RECQL4, PNO1, GLO1, KLHL29, DENND2B, ZNF778,
PDAP1, ZNF680, TRIM6-TRIM34, METTL23, PDSS1, GRK6, ADGRL1, DNAJC30, PLAC9, CARHSP1, CCNG2, SCN5A, HMSD, HNRNPUL2-BSCL2, MAGIX, NKG7, PPP1R3B, HELB, SMO, ZNF454, CACNG4, SHOC2, ADCY6, LRP8, RAD50,
FOXP1, LRAT, ASB16, KCTD19, SNRPD1, RAP1GDS1, NTF3, ZBTB35, IFT43, NANS, B4GALT4, RALGDS, UBE2D1, FAM234A, OAS2, LPCAT3, MMP14, TYMS, RAD23A, RELT, HUWE1, SIN3A, FEZ2, RPS6KL1, CD83,
CSF2RA, STRADB, SERPINC1, PTPRO, GXYLT2, PCNT, RALBP1, KRTCAP2, NELFA, DGLUCY, SLC8A1, FAM111B, ZNF219, WBP2NL, ZDHHC21, MAP6D1, TMIGD2, B4GAT1, KCTD8, DDHD1, U2AF2, CYTH2, METAP1, DPY19L1, DZIP1L,
DRC3, ZNF566, ERI3, TRAPPC11, EBI3, ZC3H18, PSAP, SLC35B2, BICDL1, SESN2, VPS33B, TBC1D15, NUDT10, ZNF266, ALDH4A1, CCT6A, CRKL, VCF2, GRHL2, TAB1, FAS, ITGB1, TP53BP2, NDUFB10, AMPH,
SEPTIN7, RILP, METAP1D, CFAP299, PLEKHG5, PEDS1-UBE2V1, STARD6, TRAPPC2L, CKS2, SLC12A6, EBF4, KPNA1, BCL9, CFH, S100A4, DLX4, ADSS1, ATP5F1A, SYNGR2, OARD1, RRP1, CYSTM1, ZCCHC24, SP100, FANCE,
SLCO5A1, PPP1R14A, C2CD4B, PPP2R2A, FAM220A, ADAM23, SYNC, TOMM20L, KDM2B, CSF1, DDX53, CFAP53, MRPL52, CCDC62, VPS37C, PRR19, TP53TG5, ETV1, PRDM15, USP13, BRD10, GH1, ATP6V1C1, SYNGR3, BIN1,
COA5, CHMP2A, ACOT8, PSMD6, SKAP1, SELENOT, CPQ, ARHGAP11A, CCDC148, CARMIL1, RAB1A, TSPAN11, KLF16, COL9A2, KIAA0040, C11orf21, ARID5B, SOX7, SMIM22, GLMN, SRY, CSNK2A2, ZSCAN18, ACAD10, ZNF793,
DLX5, NSMCE4A, ALG10B, MCOLN1, ID3, SLC9B2, U2SURP, SLC38A4, FAT2, IL6R, RNASEH2A, TMEM272, BAAT, TRIAP1, PMP22, NAPEPLD, CDC73, LAPTM4A, RAB33B, PHF13, PIGQ, ZNF547, ASB2, HLX, JAGN1,
ZNF141, ZBED10P, TGOLN2, TERF1, CTNNA2, C14orf93, ZYX, GCA, GIPC2, CTBP1, ENKD1, FERRY3, CBLN3, CDR2L, RAB6C, STAU2, RFX1, SIDT1, FCHSD1, C1orf53, RSL24D1, ARL14EP, AGPAT4, TEX19, ENPP4,
COPG2, C1D, KCNN3, CNTROB, SEC14L4, C15orf61, ARHGAP6, SMARCA5, TATDN2, TXNL4A, ETV3, KCNJ3, RBM4, NAPB, GABRB2, VAMP8, LSP1, SLC36A1, FBXO22, HMGA2, PPFIBP1, FAAP100, HOMEZ, CDC14B, CMSS1,
XRRA1, RASSF10, AK6, TMEM169, LZTS1, ETFA, SYNE4, PABPC1L, RAVER1, CLDN9, IGSF9B, VPS16, WDR43, HOXD3, DGKH, PLBD1, ZNF660, FAM78A, FZD2, CLEC2B, MMP24, TTPA, PIM2, BBS12, DARS2,
CHORDC1, AURKB, ZNF284, NGRN, ZNF586, TRBJ2-7, ZZZ3, GNGT2, EFCAB14, RIMOC1, CENPU, KLK7, EPS8L2, ANXA9, LSM4, DCK, KCTD18, TMOD3, BORCS8, CCDC22, ATL2, CYP7B1, MLKL, GTF3C4, ELAC1,
COG8, ENPP2, BTBD10, CPLX1, RACK1, ARFIP2, TENT5D, RNF169, CNOT10, GLIPR1L1, GIMAP2, HSPE1, BZW1, RAET1G, RPL21, SLC33A2, IL17RB, ECI1, ASF1B, EGR3, ZNF546, INTS9, PAQR3, ARHGAP22, SPCS3,
NPR3, SPG21, SEC31A, MBD3, RPF2, FAM227B, LRPPRC, RIOK3, XPNPEP1, CNIH4, ARL5B, USP37, H2BC26, MRRF, RPP40, GTPBP4, TOM1, USH1C, TPD52L1, HS1BP3, TMEM182, STX8, ATP5PD, KANK1, TMLHE,
EFNB3, VIM, PBLD, SGTA, TRIM2, UMPS, ACOX1, STOX2, IKBKE, DOK3, TM2D1, DNAJC16, MRPL53, CDR2, TRAPPC14, CRABP1, TSFM, PIP5K1B, CD82, UBN1, SIRT5, ADCYAP1R1, PCYOX1, NIPSNAP3B, ZNF473,
CCDC6, AP3M1, GABPA, SWAP70, ANKRD34A, GPR39, ADIRF, WDR73, EIF3F, HIP1, CCNG1, ISX, TMC6, FHOD1, TSACC, PCDHA3, GNG12, NF1, C11orf97, CTPS1, SNAP23, CD47, NABP2, GORASP2, PECR,
RIPK2, DNAJC4, RBPJ, RPRD1B, THNSL2, SETX, HSPA2, CBLB, ZNF410, MAST4, ATG2A, C14orf132, MTMR7, MNX1, TACC2, GALR2, KRT18, FAM171A2, SMC6, NSD1, NAGA, ZNF155, ZDHHC15, UROD, RABGAP1L,
DYNLL2, KLHDC8B, PRDX5, LIN28B, PTGR3, NEK6, CPVL, VRK2, CDK6, FST, ZFP64, SSC4D, ZNF777, ACSM2A, ZNF627, ARPC3, STK38L, NEK11, JPT2, ITIH3, MRPS27, LAMTOR3, KATNB1, ALPL, SEMA3D,
BPIFB2, CSTF2, LRRN3, PGK1, FAM124A, VANGL1, TOR3A, ZNF799, SYNRG, XKR5, MLPH, KCNN1, SPATS1, MYO9A, NMT1, MFAP3L, KMT2A, ZNF75D, ICA1L, SLC38A12, TMEM198, MSL3, OCRL, H2AC11, KRT8,
AKAP17A, EME2, FKRP, FAF2, BLOC1S6, GATD1, KMT5B, TMUB1, ANO9, ECE2, FAT4, TCEANC, VPS50, MORC1, KLHL1, USP24, CELF6, MATN1, OXCT1, ZYG11A, GALNT6, ANKRD12, POLN, JOSD1, APCS,
ELP2, SYNJ2BP-COX16, BMS1, ACOT11, H2AC12, CAMKV, SP9, CCDC89, CRLF1, AHSA2P, C11orf68, MATCAP1, POGLUT2, PDE8A, GAK, DUSP14, RARRES2, KCTD13, RIPPLY3, CT83, NCAPD2, AHRR, TGFA, DGCR8, DLAT,
RPS5, SLC25A25, LCORL, PAPSS2, CCDC122, LRRC45, EXD1, DHX58, ZSWIM8, SLC2A13, ANTXR1, STK24, CLHC1, BLZF1, LAMA2, IRX2-DT, TPPP3, EBF3, SRRD, CHST1, MYL12B, ACSL3, TOX3, EHD1, RHBDD1,
CCDC107, FAM110C, MRPL15, PIGH, PAQR8, ATP7B, NUDT22, MLYCD, TRIM59, LMO4, VAT1, ELOVL6, H2BC14, PLK4, TSPAN13, EBAG9, BIRC2, ZNF254, FRG1, NENF, RPUSD4, ANKRD54, SNRNP70, ITGB7, SLAMF6,
MGAT4B, CEP55, STX1B, MALT1, SULT1B1, EGFR, TIGD3, PRELID1, OPA1, PIK3CG, HAUS4, USPL1, HCN2, RASA3, GRIN2D, GSE1, SLC38A3, SERPINA1, PPP1R21, ANKMY2, IRF2BPL, RRM2, ROCK1, TMEM141, ZFP41,
OLFM3, GIMD1, SRGAP1, CYBRD1, PON3, RPRM, TRIM32, INAFM2, PTPRU, RNF168, SYBU, LRRC40, BTBD19, LCK, SIRT7, FZD9, NKX6-1, MAP3K9, ADAM28, MEGF9, ST3GAL4, MS4A6E, TRAJ46, MARCHF2, FAM187A,
PCDHGB7, PPP6R1, VSIR, ITM2B, SAMSN1, PLPBP, AAGAB, SERTM1, RAB4B, TMEM38A, PDCD10, ARL6IP4, WDR44, ZNF92, MTMR14, RFK, DUSP11, SPTLC3, TMEM121B, PGLS, HMCN1, CIART, ARPIN-AP3S2, PSMC3IP, DHRS7B,
SAMD9L, KLRK1, MAPK10, VAMP2, TRIM21, UBP1, PLEK, PTGS2, QPRT, GNG4, CLPP, ZNRF2, NTPCR, PEX11B, SEMA3B, CDC25B, FUT2, SLC2A12, ZNF724, HPDL, C1orf56, TGS1, LRP3, RPSA, SMYD4,
GCLC, SYNGR4, RNF139, PEA15, BLOC1S3, DELE1, INPP5D, MRPS22, AGA, DNASE1, FNDC9, ZNF620, ABHD17A, SUN2, SHC1, ACVRL1, CBX3, SLC38A9, WDR76, EPHA2, TNFRSF11B, THBS1, KATNIP, IAH1, HLTF,
CASC3, DUSP9, MTFMT, HMGCLL1, ANKRD29, HSPE1-MOB4, UVRAG, H2BC12, LITAF, ARSB, ZC3H11D, DNMT1, ANPEP, ATAT1, UNK, CBY2, LENG1, CUTA, ZBTB32, PAPOLG, PRTFDC1, KPNA6, ZNF502, EMX2, GPR85,
ZSCAN16, KLLN, UTRN, ATP6V1G2, SCX, MCTS1, PCOLCE2, ODR4, SMAD2, MIEN1, FBXL6, SLC35C1, CHMP1A, USP25, MMP26, PMS1, LTBP1, TCEAL4, ARRB2, RFTN1, IFIT1, AKAP11, KCP, VAMP3, TBR1,
PROX1, SMC1B, KIF26A, UFC1, RAB18, DTWD2, IGF2, PLEKHB2, SEPTIN9, TUBG2, CFAP99, XIRP2, SOCS2, IPO9, INPP5A, OLFML2A, FAAP24, FKBP7, PSMA3, CCNB1, FILIP1, PARK7, ZNF444, TRIO, MFSD2B,
MKX, NLGN2, ATP5F1D, CORO6, NDUFA2, TCF25, PAX9, TRAF6, ROMO1, STXBP4, ZNF136, FGG, EFHD1, C11orf98, PABIR2, DENND5B, SEZ6L2, NUP93, MCEE, ADAT2, CACNA2D1, STYXL1, SP140, AP3S1, CFAP91,
CLASP1, TYW3, RELN, NDUFV1, SURF4, TUBB, DENND1B, MAP3K6, SETD7, PCOLCE, ALPK2, ZBTB20, SLC12A9, TSLP, DNAJA3, TPGS2, ARHGEF1, PSD3, VDAC3, NMUR1, GREM1, MBD3L1, IGKJ1, NATD1, CDK2,
C18orf54, PARVA, SSH1, SMLR1, GREM2, ADO, NBEA, CFAP206, C1QL4, CEP250, SERAC1, SCRT2, EVPL, KCTD1, LIN28A, MRPL18, HNRNPL, PIK3C2A, HMGN2, STRA6, ZBTB8A, GPRASP1, EP400, GEMIN8, COPE,
LAP3, SAXO2, SLC8A3, EML2, DPY30, MEGF8, RIN3, SLC26A2, PIK3R1, U2AF1L4, ARNT, SMURF1, ZXDA, SDAD1, LARS2, ZMYM6, FLVCR2, INKA1, CFAP144, ORMDL1, ERGIC3, STX3, INA, RRP8, LMNB1,
BTF3L4, DAND5, PARP10, NCLN, TECR, ADAM10, MZB1, LACC1, EZH1, DNAI1, ZNF320, ARL15, ADGRG7, GLIPR1L2, BCAR1, SERBP1, SKP1, ZBTB24, ZNF585B, HSDL2, PSME1, HARBI1, RTP4, RC3H1, CHN2,
CHTOP, TMEM140, NPHS1, FAM50B, ZNF829, PANX1, SUV39H1, PXDC1, VSTM2B, GON4L, TTC21B, ZNF699, ZNF251, LRPAP1, PTPN13, PLA2G6, CTSZ, EZR, GJC3, ZNF397, ZIC2, POLR3GL, GOLGA8B, WDR41, GPSM3,
FIG4, FBXL2, LONP2, CDC42SE2, DPCD, SH3GL2, KDM5B, NOL6, FAM20B, PRKCQ, FGF10, ELMOD3, LMF2, HEMGN, RGS9BP, PRR5-ARHGAP8, STAT5A, P2RX1, RMI1, MAL2, EIF2A, GYPB, CALCB, AGTRAP, RAB3D,
COL6A1, RTL6, C3orf70, CEP76, ASL, STRN3, RPN1, KCNMB4, AKR1D1, GPR63, ZNF682, GNA12, KLF2, SULF2, SRM, EID2B, DSCC1, YWHAG, TMEM82, WIPF2, NPL, LEKR1, VNN2, BROX, SCO1,
KCTD11, PML, H2AZ1, TFPT, VPS29, OSBP, XKR6, ASGR1, UTP3, GJD2, ANAPC15, SUMO3, CCDC82, NTS, PHLDB3, SEC11A, RSRP1, TSPAN10, POLQ, CACNA1H, FBXL8, PID1, ZKSCAN7, MUC1, SPAG17,
PITPNM1, GPR27, KLHL21, DHX32, BRMS1, LAGE3, ANKZF1, ZNF770, GPAM, PLEKHO1, BTBD9, TEK, FBLN7, ZGRF1, SDHAF3, GGCX, PPP4R2, TIAM1, LOXL2, EVA1C, SLC33A1, FNIP2, SELENOH, C3orf38, SLC29A4,
FAM120AOS, DCLK1, STIMATE, STX16, BMP5, POU3F2, ZNF215, CROCC, UBXN4, KCNH7, LRRTM2, ZFP36L1, FCAMR, RPL6, VAC14, WDR91, SLC7A6OS, ELK1, SNF8, CD55, CRIPAK, GIPC3, ZBTB17, POMT1, TKFC,
GRIN3A, SMARCAL1, FBXO2, SIX2, ISM2, RAB22A, PRKACB, ALPK1, DNAJC28, PDLIM1, SMIM20, PPP2R3C, ANKRD37, LPP, TNFSF14, PIGN, COMMD9, ATF7, C10orf53, CD52, TSPYL4, IDS, SYNJ2, CHPT1, TAP1,
PSMA1, C3orf52, FAM229B, TRAPPC12, PAWR, CAMLG, TTC8, CRY2, SLC61A1, ITGAL, POLR1F, MTX2, PATZ1, FBXW4, UBTD1, CGNL1, ZFPM2, RASSF1, EXOG, LANCL2, INSM1, EIF2S1, TARS1, ZNF789, KLHL23,
SPESP1, PCDHB15, OAS1, AMER3, CDK12, NTN1, QPCTL, SMIM1, NUDT3, SLC35A2, SRXN1, ARID4A, C10orf67, PRORP, PRCC, CAPRIN1, IFIT3, FAM184A, FAM184B, RIOK1, GPM6B, THAP9, RMP64, HILPDA, BRAT1,
ZNF827, CLEC2D, CATSPERE, ENPP5, MGMT, RPL39, FYB1, DDX11, ZNF687, ZHX3, BNC1, ATAD5, PLEKHA2, LDHC, PTGES, MAP3K14, BAALC, BRAF, FGFR4, PLA2G7, SPRTN, PINX1, LIN7C, HMBS, COMMD8,
DCAF17, PRRG3, EPAS1, HAPSTR1, PLEKHG4, XRCC1, MRPL42, PAAF1, NAA15, CCDC13, PCDHA10, SOS2, INO80, PHF6, HOXA11, USO1, VAPB, NFX1, EOGT, TRIM25, APOD, CASP8, DAO, LRRC56, BCS1L,
EML5, PHACTR1, ZNF302, SLC22A5, DOCK6, ATG4A, GNAO1, DDAH2, GSTK1, RFPL4B, EPHB6, DDX39A, PEX2, SGPL1, PDLIM4, KATNAL1, SORT1, RUSF1, HTATIP2, RPS27A, ALYREF, RIMS3, MAPK8IP1, GINM1, ASPDH,
YEATS4, TFCP2L1, PIMREG, TSEN15, TMEM120A, ARLN, BCCIP, SLC2A9, VTA1, SMC4, ESYT2, CHPF, DDX47, VIRMA, CDYL2, POLR3B, KLF4, CTSD, PPP2R3A, SDK1, RASL10B, SACK1F, PDGFRA, PRR5, NOL4,
NEUROD1, LDAH, LOXL3, HERPUD1, MMRN2, ITGA3, HECTD4, DNAH3, ENPP1, NDNF, SLC38A1, TAF1A, MLC1, SEC23B, HMGXB3, EXO5, TMEM179B, ACAD11, MED24, TSNAX-DISC1, SMYD3, PBDC1, NCR3, VCPIP1, CCDC116,
FGFRL1, NAGS, LECT2, G2E3, APBA3, TBCCD1, MED16, MRM1, KCNG3, ANXA7, RNF225, CAPS2, RHOH, CEP41, GUF1, SMAD5, TRAM2, FAM222A, CD300A, CA6, ZNF670-ZNF695, EPN2, GINS3, GPATCH8, GALNT1,
CEND1, MACROH2A1, TBC1D19, CHMP6, LLPH, HADHA, ARHGAP10, ANO8, CCDC167, SP1, ABHD6, HMGCS2, DIO2, SEPTIN6, PRDX3, SYCE3, CNEP1R1, DRD2, SAMD9, CFAP20, LRRC3B, THEM6, VPS37D, CNTRL, MSN,
C8orf34, IL7, POLA1, ALDOA, TNS2, CYP3A4, SLC25A46, ILF3, SPRYD7, YPEL4, NPAS1, HTR1B, BCL2L1, ATP8B1, EEF1AKMT4, CFAP100, SLC37A1, TRAF1, ZBTB4, CSHL1, PIP4K2B, YJU2B, TMT1A, PLEKHM3, CSE1L,
SLCO1A2, LRRC14, PNOC, BUD31, IQCB1, SP8, FANCI, ROGDI, ATP8A2, PTPN1, UVSSA, TPP1, LRATD2, RAPGEF4, DEAF1, RIPK1, TMCC1, SEPTIN2, PFKFB1, BEX4, CC2D1B, SH2D1B, SFRP1, ADCY2, SMG8,
SNX5, SDCCAG8, ZACN, NPAS4, ZNF461, RPS3, ZNF175, SDC1, SNX25, PTMS, P4HA2, VEGFB, ZSWIM2, CDKN2D, PRRG2, SFR1, SLC35B1, EPB41L3, GAS2, TSPAN32, ZNF780A, POU5F1, CD63, PDZRN3, RCC1L,
SLITRK6, SLC22A4, NUS1, ANKRD13C-DT, TSKU, RPL13A, MON1B, ABITRAM, ATXN7L2, CTF1, MARK1, B3GNT8, DGKD, EEF1A2, PCDH1, VPS13A, ZNF800, CLTB, USP10, KAT2B, MFSD12, SPON1, SHISA8, HOXA1, ATP5MJ,
PYGO1, FUCA1, OGDHL, TTLL1, CLASRP, STOX1, AP2M1, TTI1, SERPINA7, TMEM11, DPF2, EPN3, PLS3, YY1AP1, PLAUR, RNF170, RAB11FIP4, CTDSPL2, MFAP4, ZNF554, ZNF580, PGGT1B, MIB1, CACNG5, SNORC,
DYNC2LI1, PCDH17, UBAP2L, CXCR3, TINAGL1, COA7, ARL8A, DEGS1, NID1, ASB8, HELZ, CXCL5, CPZ, STXBP5L, DNAI4, ZNF665, WWC2, SARM1, BLTP3B, KIF3A, PMEL, SCFD1, MTHFR, PHF7, PTPN22,
M6PR, ETFB, IRF2, MTREX, KIAA1143, FABP3, MAN1C1, NCBP1, DISC1, RNF103, LINS1, RASSF3, L3MBTL3, MAP3K2, DSTYK, GRPEL1, EFR3B, INSIG1, TEX56P, FRYL, ZCRB1, CYB5D1, SELENOI, DLD, SPATA32,
SLC6A4, SEC14L1, MIGA1, CLDN2, SCN3B, BCLAF1, FOXQ1, SSBP4, TUT7, NAT9, KSR2, FIRRM, IFI44L, CCT2, FXR2, BSPRY, SDHAF4, BLOC1S1, CLDN7, SLC16A7, GRM1, FLRT3, AGPAT2, MRPL14, CTNNB1,
NUP58, CUL3, GPR26, LMOD1, CLIC4, COL26A1, EMG1, GORASP1, DUSP16, GTF3C5, NDUFS2, SSTR2, RAB11FIP5, SHF, CDK5R2, PNISR, PARP2, ZNF493, EXOC6B, MAB21L2, PRR16, KDM2A, STAT1, TWIST1, ZNF138,
GRIN3B, NOXA1, USP14, AIFM2, SLC35A5, EMX1, ZNF367, SACS, TRIM7, ECHDC1, MLLT3, PHYHD1, SACK1B, PLPPR3, SAPCD2, GOLM2, STOML1, ATP1A3, GAL3ST4, GAREM1, E2F1, OSBPL3, MROH1, DDB1, SERPINH1,
PYM1, SSR3, PGBD1, DHX29, CHML, TAMM41, CANX, SAP130, DPY19L2, SYPL2, ADAMTS20, INSRR, NOTCH4, PDZD4, CCNT2, APOBR, GATAD2B, ZNF180, GIMAP7, SLC30A10, MFRP, SLC1A5, KIFBP, LRRC24, ZNF462,
CEP135, SF3B3, NHLRC2, LRRTM4, CRB1, DORIP1, AGO4, TMEM9, HSF2BP, COPA, ZDHHC9, ZNF273, LGALSL, CAPN7, TBC1D22B, TMEM242, SUCO, RNF123, GLTPD2, TRAFD1, HOXC4, SMG5, PKDCC, GEMIN4, SLC12A7,
CORO7-PAM16, IGLV2-23, SLC35E4, ABCC8, RABGAP1, HAUS3, WASHC2C, ZNF565, MAGEA12, COPS4, RIT1, SYP, PDE9A, GPR160, SLC38A10, ALKBH6, SNRPA1, CSNK1G3, CDC26, CACYBP, CLDN11, HAPLN3, ERLIN2, KAT8, SLC3A2,
HECW1, SEC61A2, ADORA2A, RNH1, APOC1, SH3BP5, PRPF40A, FGFR2, SRD5A1, KRT19, MYPN, RHNO1, CDK13, TARBP1, CCDC68, ADISSP, UPK2, PIH1D1, NLK, HACD3, TCF4, UFM1, NIN, ZDHHC20, RANGAP1,
NUCB2, HLCS, STAMBPL1, WTIP, DGKE, RGS10, CCL20, SLC16A4, MRPL43, FBXL5, HOGA1, ERN2, EFCAB10, GDAP1, DCTN2, AJAP1, PRSS12, DFFB, MRPS31, FKBP1B, WDR81, THEM4, EPOR, SEC13, NECAP1,
ELMO3, PGM2, ZNF257, OIP5, ACTN4, SLC4A8, NOG, MFF, CERT1, ZNF277, SARNP, NGLY1, RRP36, PHYH, ANKRD11, AKR1B1, DNAJC7, ARHGEF38, FBXO34, KRT5, PTPN23, ZNF784, FKBPL, S1PR2, FAR1,
ANKRD53, CPD, GNG7, ZSCAN32, SSUH2, ZNF730, TTC39C, PSMA2, SORBS3, HIPK1, CTDSP2, GZMM, NSA2, CNTNAP1, MCRIP2, MAPK12, TRIR, AKAP6, PYURF, BAIAP2L1, KLHL9, SP3, CKM, CYP4F2, PFDN2,
IGSF8, UBE2D3, NTRK2, CHD3, FBXO28, PKP4, AKT3, CABLES2, BBLN, RPS4Y1, ATPSCKMT, DSC3, SPRED1, PPP1CC, RPS27L, PLXDC2, KLB, NDUFC1, TSPAN16, STMN2, INF2, CYGB, FKBP10, FBF1, STARD8,
NCAPG, SENP3, ESPN, ADRA2C, NRCAM, CACNB2, PTPA, ADORA1, TRAJ47, HNRNPA3, CFLAR, MYCT1, CDH1, EMP2, RWDD2B, GGH, UGDH, MTRR, SLC13A3, ABCD3, SULT1C2, CGB7, CCNA2, GIGYF1, FBXL13,
NBPF11, DHTKD1, ANKRD65, PRSS35, CCDC125, NAA40, PRR13, MRPS18C, MTHFD2L, PLCD4, COX14, ASXL2, RHPN1, C1orf50, PWWP3A, TDO2, ACTB, PLIN3, PRRT1B, SMARCAD1, TCTA, DENND2C, EME1, DMPK, FAN1,
CKLF-CMTM1, HCFC1R1, GANC, TBC1D32, RBM15, LYPD6B, ZFPL1, SLC1A1, SERPINB1, ZNF783, RRM2B, BTG3, EXOC3L4, RNF141, CCP110, DHRSX, C17orf75, ACLY, SUCLG2, C21orf58, C11orf65, MERTK, TRIM67, FAAP20, AADAC,
CDKN2B, XKR8, ATP5MK, TMEM67, KCNMB1, ANKRD36B, KCNK9, SHQ1, SRD5A3, CDH3, TOX, GPR146, MARCHF3, SRGN, IGF1R, ZNF681, ALDH9A1, PLS1, PAK2, C2CD2L, SHISA5, KDM7A, SNX1, CRB3, SKIC8,
RAD52, SLC2A4, CEP85L, CD69, IGKV1OR2-108, DKK3, NFATC4, EIF4E, MPPE1, TLR5, GIMAP5, OAS3, DUS1L, NAALAD2, RASL11B, PSCA, MRPL39, NDUFA6, ZNF23, LRIG3, PACSIN3, SH2D5, CUL4B, TBCEL, DCAF15,
LTBP2, THADA, ZDHHC23, CYP27A1, IKBKG, RBM6, MSX1, ZNF212, SLC45A3, TMEM106A, MCOLN3, KIAA1671, FBXO11, C2CD2, ZNF300, KCTD3, NCOA3, NIPSNAP2, NSL1, SNUPN, PABPC4L, PAN2, PCYT1B, ARHGAP25, NCOA4,
ZNF841, PRPF31, ZXDC, B4GALT2, IGDCC4, DUSP28, PGAP2, TMEM200A, CCSER1, CCDC181, TEN1, CDCA4, LRP10, LYSMD2, ITGA4, KRTAP2-3, MXD1, FBN1, KMT2D, PRRC2A, PCDHB16, GLI3, SERPINF2, STK11, SARS2,
RAD54L, TESPA1, FN3K, TBCC, MYCL, ZNF845, DHX35, DMTF1, SLC8A2, PTGR2, DPF1, ENPEP, PTMA, CMIP, DDX41, LOC102724594, C6orf47, DENND4A, BOLA1, CHST6, DCBLD2, CYP2J2, NEK5, PLEC, ZNF140,
TSPAN6, NTN4, BCHE, PGM2L1, CHKB-CPT1B, THYN1, ENOX2, HHEX, NDUFA11, VTI1A, KDM1B, TMEM69, FAM86B2, KLHDC1, ARHGAP26, BCAN, HEPH, PPP2R5E, RER1, XYLB, KATNBL1, S1PR1, FAM76A, RTKN2, LIMD1,
ZNF174, ALDH3B1, MISP, KCNQ4, BUD13, TMEM179, DMD, DISP3, NKAIN4, VCL, FNTA, EPO, ORC4, SRMS, KITLG, IER5, TOMM20, WSB2, SLC23A1, DENND10, DNAJC15, PABPN1, APOBEC3C, MAD1L1, MB21D2,
RHOF, ERCC3, DYNLT4, ZNF358, IL1RAPL2, FADS1, ATP8B2, MARCOL, OSTM1, PARP3, ATG7, TBKBP1, ABCF3, NVL, SPRY1, TRMT13, TRIM8, APOLD1, FAF1, CWC27, ARHGEF17, CSTF2T, NPNT, TRNP1, COMMD10,
TM6SF2, ZFP36, LRRC37A3, FRAT1, LINC02693, CDS1, RUSC1, CNOT12, TLE5, LANCL1, RTN1, DHCR7, AK2, DACT3, ARMC9, ZDHHC8, DBF4, SDF2L1, NUDC, TRAM1L1, WNT7B, ZNF569, ZNF280A, RERE, CREM,
SEPTIN5, ITFG1, NRM, TPM1, XAB2, FAM3B, ZNF26, DCTD, CTSF, ODF2, RAC1, GRIA2, ZNF628, PSMD14, ATCAY, GJB6, LARP1, CHURC1-FNTB, CCDC25, CELSR1, PER2, HOXA9, EIF5, RTL8C, MAPK8,
FMNL1, CPSF1, STIMATE-MUSTN1, FKBP11, UNC13D, RIC8A, ARMC6, FAM177A1, RPL5, ADSS2, GLG1, EML3, KGD4, VPS37B, GATA6, ATP6V1D, GABRA6, CAVIN2, BBOF1, MAJIN, LDB2, SERPINB6, NOP16, PLEKHJ1, SH2B3,
CCNB1IP1, SETD5, TMEM167A, ADAMTS17, RASGRP4, USP12, BUB3, ZFTRAF1, SERHL2, KANSL1L, RET, SLIRP, PROC, ZNF468, AIFM1, LGI4, FAM3C, REXO4, ETFDH, PRSS27, NMI, PCDH15, QARS1, UCP2, CDH4,
LRRC37A, CNN2, POU3F3, KCTD16, ATP5MG, ATP7A, GALNT2, MYO19, AFAP1L2, USP4, ZNF33A, RNF212B, SYAP1, NACAD, FOXP4, MTMR2, PEX26, GLT8D1, TMPPE, MBD1, ALG13, CDAN1, STX17, ZNF518B, SCN3A,
SSR2, RPGRIP1L, JAK2, WDR55, KIDINS220, ZNF76, CHAC2, SFXN4, IFT25, PDXP, ARL6IP1, VCAN, ALG12, CMTR2, BSCL2, TMEM220, LYRM4, DARS1, ZNF222, NPAT, SMIM30, CRTC3, ARHGEF10L, KPNB1, GRP,
ROBO1, SLX9, CCDC9, RLF, CAMK1G, DHX33, AK1, RBBP6, SLITRK4, NLRC5, MIA, ADAMTS12, MPP2, ERCC8, CITED1, TMPRSS12, FDXACB1, KCNH5, CROCC2, AGAP1, TRIM39, ZNF10, CDKN2AIP, RCHY1, DSCAM,
PSMA4, MTO1, AKAP3, KRT15, TOR1AIP2, LSM2, SKOR2, INPP1, ISOC1, OTUD3, CDK5RAP1, CREG1, RNF8, CAMTA2, IGF2R, ECHS1, MAGOHB, TMED9, ZNF17, MTIF3, EVI5, ZNF260, NCKAP1L, MIDEAS, ATG4D,
FAIM2, OVCA2, MAGT1, ANKRA2, MRPL44, RAB39B, SLC66A1LP, ZNF324B, THAP1, ACP3, TMPRSS4, HEMK1, ATMIN, ZBTB1, XPNPEP3, SLC19A1, NSMAF, ELAPOR2, CNMD, PIAS3, EGR2, CTBP2, GLRX2, CCDC33, B3GNT4,
CASP7, SLF1, EFR3A, SUMF2, MFSD6L, MED27, DOT1L, ARF3, KLHL7, POP4, GPHA2, DPH6, ZNF24, PTPRS, TARS3, RPS16, COL4A6, ZNF217, RBMS1, ARHGEF25, SULT2A1, ZCCHC8, HPCAL4, C6orf141, ATP2B4,
WASF3, THAP5, TBC1D23, HAMP, FRS3, PRNT, C19orf12, DOHH, ABCB4, FBXO24, CCDC171, KIF2A, CIC, KLHDC3, ZNF671, RAB43, CDH10, GPC4, FANCM, TEX22, CYP1B1, MED13, ACYP1, HSPA14, KLHL36,
TRIP6, ATP5MC3, TLE4, ARMC1, COL4A3, CERS6, CCDC28A, TIMM23B, ZNF91, SAMD5, SERPINA11, S100A1, TUBB8, C19orf84, SLC26A5, PHF21A, HDAC7, HSF2, NDP, UBL3, CEP57, ZBTB16, CYC1, PEX6, CLK2,
MCC, DLX6, BMPER, DNM1, EIF3M, ITGB8, CEP120, FRMPD1, SCUBE1, MASP1, USP21, CCDC192, ETV7, NUF2, NTRK3, HOXD8, ZNF521, LRRIQ1, PPT2, OLFML3, TRBJ2-2, ZNF428, GALR3, INPP4A, BPHL,
DDX42, BCORL1, LMAN2L, HDHD5, TBC1D31, RAD51AP1, PDK2, NSMF, FBXW2, PDZRN4, PSMC3, TMEM52, OXA1L, GNMT, TMEM92, ANAPC11, MAZ, PSMD3, B3GALNT1, STARD4, CLSPN, PSMD5, OPA3, MT1E, OTUB2,
ZNF550, ARK2C, PTTG1, ADAM17, PUDP, STK26, EFNB1, BRMS1L, HSPB2-C11orf52, MCF2L2, TNIP2, PDGFD, METTL8, VPS72, HLA-DPB1, PIGP, ATG4C, GK5, ATP5MC1, SLC25A36, HOXB5, SDE2, THUMPD1, SLC43A1, MFAP5,
RPGRIP1, HSD17B1, MRPS35, CAD, SCML2, DHX34, FEM1B, LGALS3, NLRP3, DDR1, UBFD1, PPP1R16A, PLCXD2, CENPA, ARID3A, NUDT9, APPL2, RGL4, TPBGL, STK36, HK1, FBLIM1, TC2N, TESK1, ZNF596,
PPOX, SCIMP, RBFOX3, TMEM165, TCEA1, STEAP1, POF1B, SRPK2, MIA3, CD248, RIGI, C1orf52, GNAI3, COPB2, GLRX3, BTN1A1, TTL, PHETA1, PRKAG2, FFAR2, ZNF839, TNRC18, SLC60A2, MTF2, ST8SIA2,
DRC8, G3BP2, CRIPTO, TMEM271, BIN2, CHAF1B, G3BP1, HRC, MRPL57, CARMIL3, KANTR, TEAD4, CCDC90B, PEAR1, ADI1, RGS12, APC2, SLC6A19, BCL10, RBMXL1, PLEKHA1, TMEM239, CADM4, ZSCAN31, SF3B1,
TMEM156, PIF1, HEMK2, PTPN6, HPS5, EDARADD, XKR4, URI1, SNX13, AGBL2, KBTBD6, CHRNA7, PPARGC1B, UQCC6, MYOM3, FXYD2, USP45, S100Z, LMBR1L, SNRPA, HOXB3, ENGASE, GREB1L, SMOX, UQCRB,
ALOX12B, GOPC, TMEM234, MKRN1, UROS, IZUMO1, UBE2V1, GPC2, HDAC5, RHBDF2, ECHDC3, CAMK2N2, TTC17, COL5A1, SETD4, BCL2, NUGGC, ZBTB22, RAB5A, ATAD3A, TTC14, ARHGAP40, KANK2, PIGZ, GEM,
STK17B, RIN2, C1QL1, DUSP6, HERC6, GLP1R, WASHC4, DYNC1I1, SNRPF, TTF1, DMAC2, IMMP1L, ITGAE, APH1A, LHFPL1, ZNF90, SEMA7A, PLAG1, CCAR1, MT2A, ITGA1, NCAPH, RGS17, MCAT, DENR,
PIK3R3, AP3M2, SNX16, PMFBP1, CCDC152, GALT, BCL7B, NFE2L3, PHKA2, ADPGK, TMEM167B, ZFYVE9, ZNF597, ABI2, C1orf198, MLH1, MDGA1, PYROXD2, RAB1B, RPL24, NUDT4B, ZBED6, MBD2, MMAB, VMAC,
PI4KB, NUAK2, ARHGAP18, FAM120A2P, ATRAID, SCAPER, HMCES, SAMM50, C5orf22, NIBAN3, ERFE, TFG, KDF1, GOLGA3, UROC1, MAN2B1, NEK3, TMC7, POLR1D, DNAH11, DYNLRB1, MVB12B, ARHGEF28, LRRC4C, POT1,
DST, GLUD1, PDXDC1, RSPH6A, MRPL21, SMCR8, PDLIM3, ELF3, PPP1R15B, STMND1, RNF26, LRRC57, RPS14, TMEM184C, SPAG1, UBXN1, C19orf47, PAPPA, PDPR, TEX26, H2BC11, MYL5, DNAJC2, MRFAP1L1, TYSND1,
AGFG2, CYP26A1, DLL1, GNPDA1, SELENOV, SSRP1, HTR2B, CCDC38, PDP1, CYP2R1, PYCR2, EIF2AK2, CCDC106, DOCK10, FUT8, DMXL2, UBE2J1, ZPBP, DNAJC25, LIFR, TIMP3, CEP95, CES4A, SUDS3, AFG3L2,
TJP1, LIMK2, PTPN11, NAP1L5, PLEKHG1, POMP, PODNL1, ARHGAP5, C5, STBD1, MXRA8, SNX27, METTL2A, POU4F2, OPLAH, SLC5A7, MLLT10, NETO2, FGFR1OP2, HSBP1, POLE2, CYB5R4, TMEM131, RHEB, CHRNA9,
SSNA1, SCAMP2, PRICKLE3, FN3KRP, MAPK7, GTF2B, DCLK2, LMNB2, LMO7, EPDR1, HSD17B6, GEMIN6, ADGRL3, CRACR2B, ZC3H4, GPX2, MAIP1, DCAF16, WDR74, COLEC11, OCLN, SLC35D1, TJP3, LPAR5, HS3ST2,
ZC3H13, AKTIP, SNX7, ANKRD7, H2AC21, DPH1, PCSK5, IER3IP1, GARS1, MAPK8IP3, PRMT2, ZNF718, ZFYVE26, ARL6IP5, GRB7, RBM8A, SCN2A, PSAT1, TRPV6, DCP1A, SOWAHD, HAT1, SERPINB2, B3GNT2, DAP,
LRRC74B, FAM241A, ANAPC10, GATA3, MAPK9, UBR4, UBTF, NKX2-8, HPCAL1, GNL3, SLC25A51, SNTB2, FAAH, C12orf76, PRPF4, PRXL2C, NDUFB2, KLHL42, ZNF548, SLC25A26, PLAAT5, HECTD2, POLR3E, DNAJC21, GLI1,
SAYSD1, CIT, CCDC134, VSNL1, DCAF13, B3GALNT2, TRA2A, RBM47, COQ8A, NPLOC4, ACADSB, CCT7, VTI1B, ACBD7, LARS1, SLC2A1, UGCG, SYF2, PEX1, DNASE1L2, TIFA, RAB4A, SPON2, RAB11FIP1, HMGB3,
PLIN5, MACIR, AFF4, PTPRJ, GPR108, NAGLU, MCCC1, GPR18, FAM221A, RANBP9, ASB6, ACOT9, ALG9, TNNI3K, EVA1A, CHPF2, TYMP, FASTKD3, TIPE1, PTX3, PPP1R16B, MARVELD3, NQO1, EHMT1, SOCS7,
TMEM125, ZNF34, SRP19, FMNL2, CRACR2A, POLR2K, CIRSR, ANKRD34B, LSM14B, CTCF, SLC35F3, ACTL10, ATL1, CCDC85A, CD276, EHMT2, HAX1, FBXW5, C1orf21, GSTCD, ERBB4, PGAM2, LMBRD1, GZF1, ZFP1
